SPG3 (Saccharomyces cerevisiae): relations recorded in curated interaction databases

SPG3 interacts with CCR4 (BioGRID) [PMID 29158339].